GO term: L-tyrosine:2-oxoglutarate transaminase activity
Species: Homo sapiens
Database: Gene Ontology annotations
Description: Catalysis of the reaction: L-tyrosine + 2-oxoglutarate = 3-(4-hydroxyphenyl)pyruvate + L-glutamate.
Identifier: GO:0004838
Synonyms: L-tyrosine-2-oxoglutarate transaminase activity; L-tyrosine:2-oxoglutarate aminotransferase activity
Parent terms: is a aromatic-amino-acid:2-oxoglutarate transaminase activity
Aspect: molecular function
Evidence codes: IBA biological aspect of ancestor; IDA direct assay; IEA electronic annotation; NAS non-traceable author statement

Genes annotated directly (1):
- TAT (tyrosine aminotransferase): enables, NAS PMID:1973834; IDA PMID:7999802; IEA; IBA
